GO term: telomeric repeat DNA binding
Species: Schizosaccharomyces pombe
Database: Gene Ontology annotations
Description: Any molecular function by which a gene product interacts selectively and non-covalently with a telomeric DNA repeat sequence.
Identifier: GO:0042162
Synonyms: telomeric repeat binding
Parent terms: is a sequence-specific DNA binding
Child terms with annotated genes: double-stranded telomeric DNA binding (3); single-stranded telomeric DNA binding (7)
Aspect: molecular function
Evidence codes: EXP inferred from experiment; IBA biological aspect of ancestor; IDA direct assay; IEA electronic annotation; ISO sequence orthology

Genes annotated directly (7):
- taz1 (telomere length regulator): enables, IDA PMID:10606652; IDA PMID:15383525; IDA PMID:26088418; IDA PMID:27101289; 2 more
- trt1 (telomerase reverse transcriptase Trt1): enables, ISO
- tbf1 (DNA-binding factor Trf1): enables, IEA
- pku70 (Ku domain protein Pku70): enables, IDA PMID:12424244; IEA; IBA
- ssb1 (DNA replication factor A subunit Ssb1): enables, EXP PMID:22354040
- tpz1 (telomere-protecting protein): enables, IEA
- pku80 (Ku domain protein Pku80): enables, IDA PMID:12424244; IEA; IBA

Genes annotated directly: enables, IBA (5):
ebs1, rap1, ssb2, stn1, tel2

Shown not to apply (1):
- teb1 (Myb family telomere binding protein): enables, IDA PMID:10606652

Further genes annotated to more specific terms (5):
est1 pot1 rad50 ten1 tsn1
